GO term: genomic imprinting
Species: Macaca mulatta
Database: Gene Ontology annotations
Description: The establishment of epigenetic modifications (imprints) during gametogenesis, and propagation of these imprints during the organism's life. Genomic imprinting leads to an asymmetry between the maternal and paternal alleles and differential expression of the corresponding alleles. This can happen through heterochromatin formation or differential chromatin loop formation.
Identifier: GO:0071514
Synonyms: DNA imprinting; establishment of genomic imprinting; genetic imprinting
Parent terms: is a epigenetic programming of gene expression; part of germ cell development
Child terms with annotated genes: autosome genomic imprinting (1)
Aspect: biological process
Evidence codes: IBA biological aspect of ancestor; IEA electronic annotation

Genes annotated directly (1):
- ZDBF2 (zinc finger DBF-type containing 2): involved in, IBA

Genes annotated directly: involved in, IEA (5):
GABRB3, PRMT7, CTCF, DNMT3L, CTCFL

Further genes annotated to more specific terms (1):
ZFP57
